# 94 min post first-cleavage Ce

Organism: Caenorhabditis elegans
Source: WormBase development annotations

The time period encompassing the 94th minute post first cleavage at 20 Centigrade with respect to Sulston's lineage tree.

Genes expressed at this stage (2):
- egl-27 (Egg-laying defective protein 27;GATA-type domain-containing protein): WBPaper00040986
- ref-1 (Regulator of fusion ref-1): WBPaper00040986

Identifier: WBls:0000205
Parent terms: is a occurrent; is a C. elegans life stage occurring during blastula embryo; part of blastula embryo Ce
